Organism: Aspergillus nidulans FGSC A4
Source: Gene Ontology annotations
Aspect: cellular component
Evidence codes: IEA electronic annotation

Genes annotated directly (1):
- ANIA_11163 (uncharacterized protein): located in, IEA

GO term: endoplasmic reticulum quality control compartment
A subcompartment of the endoplasmic reticulum in which proteins with improper or incorrect folding accumulate. Enzymes in this compartment direct proteins with major folding problems to translocation to the cytosol and degradation, and proteins with minor folding problems to the ER, to interact with chaperon proteins.
Identifier: GO:0044322
Synonyms: ER quality control compartment; ERQC
Parent terms: is a cellular anatomical structure; part of endoplasmic reticulum
